Gene set: radiation
Species: Homo sapiens
Database: Harmonizome dataset GeneRIF Biological Term Annotations
Set type: biological term
Association: gene-biological term associations from literature-supported statements describing functions of genes
Measurement: association by literature curation

Genes (373):
HMOX1, IFNG, BCL2, UVRAG, TERT, HMGN1, RNF20, NFATC4, PNPT1, CYP1A1, CD274, DCLRE1C, SRXN1, COPS5, TK2, HSPB1, MAPK14, NPAT, BRAF, PIM1, MIR375, SMG1, VEGFA, CREB1, SNAI2,
PSME3, XRCC5, MIR95, SFN, PDRG1, PTGS2, CTNNB1, IP6K2, BLM, EXO1, GATA3, ICAM3, TP53BP1, CCNG1, PADI3, PPP6C, RNASEL, DRD1, PRKAA1, MLH1, FURIN, NQO1, DBF4, BECN1, COP1,
CHEK1, MEN1, HLA-G, TNF, BRI3, IGF1R, CD47, BCL2L1, ESR1, CDK2, RAF1, PF4, CLK2, POT1, LIMS1, ANGPT2, PRKCD, ABCA1, BAK1, TYMS, CRABP1, NOS3, RPA2, CDKN1A, CCND1,
DLL4, MGMT, TDP1, PLAUR, MIR21, BIRC5, MAPK1, H19, IDH2, GDNF, TRIM29, FASN, ITGB1, AGTR1, NONO, RAD18, ACIN1, ROMO1, CETN2, MAP3K20, MTPAP, CYP1B1, SGPP1, MCL1, SERPINE1,
H2AX, TNFRSF10A, IGF2BP3, MIR181A1, SRY, CRH, RAD50, CSTF2T, F2RL1, MIRLET7B, MVK, VRK1, BAX, PCNA, ATR, EPAS1, ARID1B, RUNX1, GJB1, CD81, MTA1, ATF3, OCA2, PRKAB1, NOTCH1,
TGFB1, GSK3B, RNF40, STAT1, ITGA3, MTOR, PTTG1, NFKB1, TNFAIP3, OGG1, IGF1, MTDH, PSPC1, TP63, FANCD2, IL11, NRG1, IL10, PPM1D, IGF2, CD44, PRKCE, PARP9, CLU, DNM1L,
DNMT1, MAPK12, MDM2, CXCL16, IFI27, E2F4, GNAI3, LIN28B, BMI1, ELAVL4, ETV6, IL18, CDC25A, AKT1, NEDD8, CYP2S1, ERCC1, INHBA, CXCL12, ATM, FZR1, PAXIP1, GJB2, KRAS, MIR22,
XRCC6, TERC, IRF3, HSPA1A, CD40, ATF2, TLR2, PTGFR, TXNIP, SDHC, CDK5, PON1, CTSS, MITF, MIR34B, ABCB1, NDUFA13, COMT, SERPINB5, CERS6, KITLG, SIVA1, ADAM17, CD24, YBX1,
ABCC4, BRCA1, EGFR, UBE2C, SIRT1, GJA1, CCNE1, ELAVL1, MUC1, ERBB3, MRPL46, RNF2, EGF, GNAQ, PECAM1, TNFRSF10B, POU2F1, TBXT, IRF1, ALB, PLAG1, NFE2L2, DCLRE1B, CHD3, NR1I2,
MC1R, CUL4B, ACE, MIR99B, KDM4B, TK1, ACD, PRKDC, CDKN2A, CCNB1, TUBB4B, NTRK1, FAS, MRE11, CCNA1, MMP9, MAPK9, CD163, TNFRSF6B, RELB, CDH1, RAC1, RELA, TLK1, POLB,
RECQL4, ERBB2, NTRK3, GADD45A, MIF, POLQ, RAD52, MDC1, PARP14, XPC, VDR, HSPA5, MELK, NOX4, MTHFR, BNIP3, NNMT, RB1, XRCC2, KIN, WT1, RGS10, RNF8, ITGA2, EGR1,
STAT3, FAM168A, DCK, APEX1, PARP1, HIPK2, HLA-DRB1, MET, MAPKAPK2, NTHL1, EGLN1, S100A4, RAD51, MIR210, MAGED4B, DTX3L, MIRLET7A1, LATS2, GYPA, ALK, GSTM1, DUSP14, HMGN5, MPO, DKK1,
CDK6, TGFBR1, IFI16, XIAP, MIR224, HAS2, RET, PDGFB, HOXB9, GADD45B, TP53, GSTP1, ABL1, MCM10, FST, BRCA2, TNFSF10, ENO1, DNMT3B, HMGA2, FGF7, PLK1, AURKA, KLF4, MYBPC3,
PNP, IFNB1, NBN, CASP3, IDH1, TLR4, SLC45A2, CUL4A, HTR1A, CNNM2, MAPK8, PTEN, PTPN11, PLAU, ILK, GSTT1, SOD1, RAD9A, PROM1, CHEK2, XRCC3, MMP1, ALOX12, PIK3CA, SEPHS1,
MIR148B, MMP2, ARID1A, TNK2, CDC27, MSH2, IL12RB2, HSPA4, PHF20, JTB, XRCC1, MAPK3, RECK, SRC, MIR503, BCL2L11, IL24, FLT3, HIF1A, LIN28A, IL12B, BBC3, SOD2
